# Shortened PR Interval MP:0010511

Organism: Mus musculus
Source: Enrichr library MGI Mammalian Phenotype Level 4 2024
Set type: genes associated with a phenotype
Resource: http://www.informatics.jax.org/

Genes (20):
Cldn12, Cldn19, Cyp4b1, Dnaaf1, Drc11, Elmod1, Elovl5, Fabp2, Gipc3, Gjd3, Gpr150, Hnrnpa1, Limd1, Mrgprd, Ociad1, Scn5a, Sorbs2, Tbx3, Tmem256, Zdhhc5
